20068109-SuppTable4
Homo sapiens, Harmonizome dataset GeneSigDB Published Gene Signatures

Study: PMID:20068109
Link: http://genesigdb.org/genesigdb/signaturedetail.jsp?signatureId=20068109-SuppTable4
Set type: PubMedID
Association: gene-PubMedID associations by PubMedID of publication reporting gene signature
Measurement: association by data aggregation

Genes (169):
AARS1, ADCY7, ADCYAP1, AMFR, ANTXR2, AP1G1, ARL2BP, ATAD2, ATMIN, ATP13A3, ATP6V0D1, ATP8A1, BCAR1, BRD7, C11orf58, CACNA1D, CALB2, CBFB, CCNL2, CDH1, CDH11, CDH13, CDH3, CDH5, CENPN,
CES2, CFAP20, CFDP1, CHD9, CHTF8, CIAO2B, CIAPIN1, CKLF, CLEC3A, CLMB, CMC2, CMTM3, CMTR2, CNBP, COG4, COG8, COQ9, COX4I1, CPNE2, CREBZF, CTCF, CX3CL1, CXXC4, CYB5B, CYCS,
CYLD, DDX19A, DDX19B, DDX28, DHX38, DNAAF1, DNAJA2, DPEP3, DPH5, DPY19L4, DUS2, DYNC1LI2, EMC8, FA2H, FBXL14, FBXL8, FBXL9P, FCRL5, FSD2, FTO, GABARAPL2, GCSH, GFOD2, GINS2, GLG1,
GOT2, GSE1, GTF3A, HEATR3, HERPUD1, HGSNAT, HSBP1, HSD11B2, HSD17B2, IRX5, KARS1, KATNB1, KIAA0513, KLHL36, LDHD, LPCAT2, MAF, MAP9, MBOAT2, MBTPS1, MEAK7, MED22, MLYCD, MMP15, MMP2,
MON1B, MPHOSPH6, MT1E, MT1G, MT2A, NAE1, NDRG4, NETO2, NFAT5, NHLRC1, NLRC5, NOB1, NQO1, NTRK2, NUDT21, NUP93, NUTF2, OGFOD1, ORC6, PARD6A, PHF20L1, PHKB, PLCG2, PLCH2, PLEKHG4,
POLR2C, PRMT1, PRR19, PSMB10, PSMD7, PTAR1, RAB11A, RANBP10, RBL2, RIPOR1, RRAD, SDR42E1, SERBP1, SF3B3, SHCBP1, SIAH1, SLC12A4, SLC35E2A, SLC9A5, SNTB2, STK40, SURF2, TAT, TBC1D23, TENT4B,
TERF2IP, TFPI, TMEM201, TOX3, TPPP3, USB1, USP10, UTP4, VPS35, VPS4A, WDR36, WDR59, WFDC1, WWOX, ZDHHC1, ZDHHC7, ZFHX3, ZNF319, ZNF626
